Organism: Bos taurus
Source: Gene Ontology annotations
Aspect: biological process
Evidence codes: IBA biological aspect of ancestor; IEA electronic annotation

Genes annotated directly (3):
- NHERF1 (NHERF family PDZ scaffold protein 1): involved in, IEA
- SYNE2: involved in, IBA; IEA
- KIF5B (kinesin family member 5B): involved in, IEA

Genes annotated directly: involved in, IBA (4):
- CLMN (calmin)
- DYNC1H1 (dynein cytoplasmic 1 heavy chain 1)
- LMNA (lamin A/C)
- LMNB2 (lamin B2)

Further genes annotated to more specific terms (6):
- TMEM201 (transmembrane protein 201)
- SUN2 (Sad1 and UNC84 domain containing 2)
- WASF1 (WASP family member 1)
- DCTN2 (dynactin subunit 2)
- ACTR1B (actin related protein 1B)
- PCM1 (pericentriolar material 1)

GO term: nuclear migration
The directed movement of the nucleus to a specific location within a cell.
Identifier: GO:0007097
Synonyms: establishment of position of nucleus; nuclear movement; nuclear positioning; nucleus migration; nucleus positioning; positioning of nucleus
Parent terms: is a intracellular transport; is a nucleus localization; is a establishment of organelle localization
Child terms with annotated genes: interkinetic nuclear migration (1); nuclear migration along microtubule (4); nuclear migration along microfilament (1); pronuclear migration (1)
